Pathway: Cyclizine H1-Antihistamine Action
Species: Mus musculus
Database: PathWhiz, Enrichment Map gene sets
Identifier: PW059857
Note: members projected from human orthologs

Genes (8):
Gnaq, Nfkb1, Itpr1, Plcb1, Gnb1, Hrh1, Prkcb, Gng2
